# Calvarial osteosclerosis

Organism: Homo sapiens
Source: Human Phenotype Ontology gene annotations

An increase in bone density affecting the calvaria (roof of the skull).

Genes with this phenotype in their diseases (8):
- KL (klotho): tumoral calcinosis, hyperphosphatemic, familial, 3 (OMIM:617994, 1/1)
- ANKH (ANKH inorganic pyrophosphate transport regulator): craniometaphyseal dysplasia, autosomal dominant (OMIM:123000)
- TCIRG1 (T cell immune regulator 1, ATPase H+ transporting V0 subunit a3): autosomal recessive osteopetrosis 1 (OMIM:259700, 1/1)
- LRP5 (LDL receptor related protein 5): autosomal dominant osteopetrosis 1 (OMIM:607634, 3/10)
- AP1S2 (adaptor related protein complex 1 subunit sigma 2): syndromic X-linked intellectual disability 5 (OMIM:304340, 1/5)
- TBCE (tubulin folding cofactor E): autosomal recessive Kenny-Caffey syndrome (OMIM:244460); Autosomal recessive Kenny-Caffey syndrome (ORPHA:93324, frequent)
- DVL1 (dishevelled segment polarity protein 1): autosomal dominant Robinow syndrome 2 (OMIM:616331, 4/4)
- FAM111A (FAM111 trypsin like peptidase A): Autosomal dominant Kenny-Caffey syndrome (ORPHA:93325, frequent)

Identifier: HP:0005450
Parent terms: is a Craniofacial osteosclerosis
